Organism: Caenorhabditis elegans
Source: WormEnrichr library Coexpression Predicted GO Biological Process 2018
Set type: genes predicted for the term from their co-expression with genes already linked to it

Genes (200):
aat-5, abts-3, acy-1, acy-2, aex-3, aex-6, amt-3, atgp-1, avr-14, bug-1, cab-1, cal-4, camt-1, cat-1, cca-1, ccb-1, cccp-1, cdk-14, cdka-1, ceh-18, ceh-24, cfi-1, che-12, ckk-1, ckr-2,
clip-1, cmk-1, cpna-4, cpna-5, daf-37, daf-5, dgk-1, dkf-2, dlk-1, dop-1, dop-2, dop-3, dop-5, dyc-1, dyn-1, eat-4, egl-10, egl-19, egl-2, egl-21, egl-3, egl-36, egl-8, exc-7, F10E7.9,
F21D12.3, F54C9.7, feh-1, flp-1, flp-18, flp-7, flp-9, frm-3, gar-1, gar-2, gar-3, gbb-1, gbb-2, gcy-15, glc-3, glc-4, glr-3, glr-5, gnrr-4, gpa-2, gpa-3, gpa-7, gpcp-1, grk-2, hda-4,
hif-1, hlh-30, ida-1, ins-1, jnk-1, jph-1, K09E9.4, kcc-2, kcnl-2, kin-1, kin-2, kin-29, klu-1, klu-2, lad-2, lgc-30, lgc-39, lgc-46, lgc-50, lgc-55, lgc-56, lgc-58, lin-14, lin-18, lin-2,
lron-14, M03C11.1, madd-4, mapk-15, marc-5, mec-1, mec-18, mec-2, mec-4, mef-2, mgl-2, mgl-3, nac-3, nca-2, ncx-4, nep-2, nhr-6, nlg-1, nlp-1, nlp-14, npr-16, npr-18, npr-3, odr-3, olrn-1,
pde-1, pde-3, pde-4, pdfr-1, pkc-1, plc-1, ptl-1, ptp-3, qui-1, rab-3, rab-37, rbf-1, rga-6, rimb-1, rnp-9, sad-1, saeg-1, sbt-1, scd-2, sem-4, slo-1, slo-2, snf-11, sng-1, snt-1,
snt-3, snt-4, snt-7, soc-2, sol-1, sta-1, svh-5, syd-1, tag-180, tax-6, tbc-16, tbc-8, tmc-1, tom-1, tpa-1, trk-1, trp-1, trp-2, twk-17, twk-39, twk-43, twk-7, twnk-1, tyra-3, ubc-17,
ubc-21, unc-10, unc-103, unc-104, unc-13, unc-14, unc-17, unc-18, unc-2, unc-25, unc-31, unc-36, unc-41, unc-43, unc-47, unc-49, unc-58, unc-64, unc-7, unc-73, unc-77, unc-79, unc-80, unc-9, zfh-2

Gene list: acetylcholine metabolic process (GO:0008291)
